# bupropion degradation

Organism: Homo sapiens
Source: HumanCyc, ConsensusPathDB

Genes (5):
- CYP4X1 (cytochrome P450 family 4 subfamily X member 1)
- CYP2U1 (cytochrome P450 family 2 subfamily U member 1)
- CYP2A6 (cytochrome P450 family 2 subfamily A member 6)
- CYP2B6 (cytochrome P450 family 2 subfamily B member 6)
- CYP2S1 (cytochrome P450 family 2 subfamily S member 1)
